Organism: Homo sapiens
Source: Harmonizome dataset GeneRIF Biological Term Annotations
Set type: biological term
Association: gene-biological term associations from literature-supported statements describing functions of genes
Measurement: association by literature curation

Genes (2264):
A4GALT, AANAT, ABAT, ABCA1, ABCA7, ABCB1, ABCB11, ABCB4, ABCC1, ABCC2, ABCC5, ABCC8, ABCC9, ABCE1, ABCF1, ABCG1, ABCG2, ABCG5, ABCG8, ABHD16A, ABI3BP, ABL1, ABRAXAS1, ACACA, ACACB,
ACAD10, ACE, ACE2, ACHE, ACKR1, ACP1, ACSL1, ACTN4, ACVR2A, ADA, ADAM33, ADAMTS12, ADAMTS13, ADAMTS5, ADAR, ADCY3, ADD1, ADGRG6, ADH1B, ADH1C, ADH4, ADH5, ADH7, ADIPOQ, ADIPOR1,
ADM, ADM2, ADORA1, ADORA2A, ADRA1A, ADRA2A, ADRB1, ADRB2, ADRB3, ADSS2, AFF1, AFG2A, AGER, AGGF1, AGT, AGTR1, AGTR2, AHI1, AHR, AHRR, AICDA, AIP, AIRE, AIS2, AIS3,
AKAP10, AKAP13, AKR1B1, AKR1B10, AKT1, AKT2, ALAD, ALDH2, ALK, ALOX12, ALOX5, ALOX5AP, ALPK1, ALPL, AMACR, AMELX, AMH, AMHR2, ANK1, ANK3, ANKH, ANKK1, ANPEP, ANTXR2, ANXA11,
ANXA2, ANXA5, AOC1, APBB2, APC, APEX1, APH1B, APLNR, APOA1, APOA2, APOA5, APOB, APOBEC1, APOBEC3A, APOBEC3B, APOBEC3F, APOBEC3G, APOBEC3H, APOC1, APOC3, APOE, APOL1, APOL6, APOM, APP,
AQP1, AQP2, AQP4, AQP9, AR, AREG, ARHGAP22, ARHGAP32, ARHGEF10, ARHGEF11, ARHGEF12, ARID5B, ARL6IP5, ARMS2, ART3, AS3MT, ASCL1, ASIC2, ASMT, ASPN, ATF4, ATF7IP, ATG10, ATG16L1, ATG5,
ATM, ATP10D, ATP13A2, ATP1A2, ATP1A3, ATP1B1, ATP2A2, ATP2A3, ATP2B1, ATP2B2, ATP4A, ATP7A, ATP7B, ATPAF2, ATR, ATXN2, ATXN3, ATXN8, AURKA, AUTS1, AUTS2, AVPR1B, AXIN2, AZF1, AZGP1,
BACE1, BACH1, BACH2, BAG1, BAG6, BAIAP2, BAK1, BANK1, BAP1, BARD1, BAX, BBS9, BCHE, BCL10, BCL11A, BCL2, BCL2L1, BCL6, BCR, BDKRB2, BDNF, BFSP2, BGLAP, BGN, BHMT,
BHMT2, BIK, BIN1, BIRC2, BIRC5, BLID, BLK, BLM, BLOC1S1, BLTP3A, BMAL1, BMP15, BMP2, BMP4, BMP5, BMP7, BMPR1A, BNC2, BNIP2, BNIP3, BPI, BPIFA1, BRAF, BRCA1, BRCA2,
BRCA3, BRD2, BRD7, BRIP1, BST1, BTBD9, BTLA, BTN2A1, BTN3A2, BTNL2, C1GALT1, C1GALT1C1, C1QB, C1QBP, C2, C21orf91, C3, C4A, C4BPA, C4BPB, C5, C6, C7, CA9, CABIN1,
CACNA1C, CACNA1E, CACNA1G, CACNA1H, CACNA2D1, CACNA2D2, CACNB2, CACNG2, CACNG3, CADM1, CADPS2, CALCA, CALCR, CALD1, CALHM1, CALM1, CAMK1G, CAMP, CAMSAP2, CAPN1, CAPN10, CAPN2, CARD14, CARD8, CARD9,
CARTPT, CASP10, CASP12, CASP3, CASP7, CASP8, CASP9, CASQ1, CASR, CAST, CASTOR1, CAT, CAV1, CAV3, CBS, CCDC26, CCK, CCL1, CCL11, CCL17, CCL2, CCL21, CCL22, CCL24, CCL3,
CCL3L1, CCL4L2, CCL5, CCL8, CCN2, CCN4, CCNB1, CCND1, CCND2, CCNE1, CCR2, CCR5, CCR6, CD14, CD163, CD19, CD1A, CD1E, CD207, CD209, CD22, CD226, CD24, CD244, CD247,
CD274, CD28, CD2AP, CD33, CD36, CD4, CD40, CD40LG, CD44, CD46, CD48, CD5, CD55, CD58, CD6, CD80, CD81, CD83, CD86, CD8A, CDC42, CDC6, CDH1, CDH13, CDH17,
CDH23, CDH8, CDK1, CDK11A, CDK2, CDK2AP1, CDK4, CDK5, CDK5R1, CDK5R2, CDK6, CDKAL1, CDKN1A, CDKN1B, CDKN2A, CDKN2A-AS1, CDKN2B, CDKN2B-AS1, CDSN, CDX1, CDX2, CEACAM1, CEACAM5, CEACAM6, CEBPA,
CEBPB, CEBPE, CELSR1, CEP126, CETP, CFB, CFD, CFH, CFHR5, CFI, CFLAR, CFTR, CGB5, CHAT, CHEK2, CHFR, CHGB, CHI3L1, CHIA, CHIT1, CHL1, CHMP2B, CHRM1, CHRM2, CHRM3,
CHRM4, CHRNA2, CHRNA3, CHRNA4, CHRNA5, CHRNA6, CHRNA7, CHRNB3, CHRNB4, CIBAR2, CIITA, CISH, CKM, CLCA1, CLCN2, CLDN1, CLDN4, CLDN5, CLEC16A, CLEC4A, CLEC4M, CLEC7A, CLINT1, CLOCK, CLPS,
CLPTM1L, CLSPN, CLU, CMA1, CNDP1, CNDP2, CNGB3, CNP, CNR1, CNR2, CNTF, CNTN2, CNTN4, CNTNAP2, CNTNAP4, CNTNAP5, CNTROB, COL11A1, COL11A2, COL15A1, COL17A1, COL18A1, COL1A1, COL2A1, COL4A3,
COL6A1, COL6A5, COL7A1, COLCA1, COMP, COMT, CORO1A, CP, CPB2, CPLANE1, CPNE3, CPOX, CPS1, CPT1A, CR1, CR2, CRB1, CREB1, CREBBP, CREM, CRH, CRHR1, CRHR2, CRISPLD2, CRP,
CSE1L, CSF1, CSF1R, CSK, CSNK1D, CSNK1E, CSNK2B, CST3, CSTA, CTDSP1, CTLA4, CTNNA3, CTNNB1, CTRC, CTSB, CTSC, CTSD, CTSZ, CUL1, CX3CL1, CX3CR1, CXCL10, CXCL11, CXCL12, CXCL16,
CXCL5, CXCL8, CXCL9, CXCR1, CXCR2, CXCR3, CXCR4, CXCR5, CYBA, CYBB, CYP11A1, CYP11B1, CYP11B2, CYP17A1, CYP19A1, CYP1A1, CYP1A2, CYP1B1, CYP24A1, CYP27B1, CYP2A13, CYP2A6, CYP2B6, CYP2C19, CYP2C9,
CYP2D6, CYP2E1, CYP2F1, CYP2J2, CYP2R1, CYP2W1, CYP3A4, CYP3A5, CYP3A7, CYP46A1, CYP4A11, CYP4A22, CYP7A1, DAB1, DAB2IP, DAO, DAOA, DAOA-AS1, DAPK1, DBH, DCAF13, DCANP1, DCBLD2, DCC, DCD,
DCDC2, DCT, DCTN1, DDAH1, DDAH2, DDC, DDR1, DDX1, DDX39B, DDX6, DECR1, DEFA1, DEFA1B, DEFA3, DEFA5, DEFB1, DEFB103A, DEFB103B, DEFB4A, DEK, DEL10Q26, DELEC1, DENND1A, DENND1B, DES,
DGCR6, DHCR24, DHCR7, DICER1, DIO2, DIS3L2, DISC1, DLC1, DLG1, DLG4, DLG5, DLGAP3, DLL1, DLL4, DLX1, DLX2, DMRT1, DNAAF4, DNAH8, DNAJA3, DNASE1, DND1, DNER, DNM2, DNMBP,
DNMT1, DNMT3A, DNMT3B, DNMT3L, DOCK4, DOK5, DPP10, DPP6, DPYSL2, DRD1, DRD2, DRD3, DRD4, DRD5, DSCAM, DSG1, DSG3, DTNBP1, DUSP12, DUSP14, DUSP9, DYX3, EBF1, ECE1, EDA,
EDA2R, EDN1, EDN3, EDNRA, EDNRB, EEA1, EED, EFHC1, EFNA1, EFNB2, EGF, EGFR, EGLN2, EGR2, EGR3, EIF2AK3, EIF2B5, ELAC2, ELANE, ELAVL1, ELAVL4, ELMO1, ELMOD2, ELN, ELOVL5,
ELP4, EMCN, EN2, ENAH, ENAM, ENG, ENO1, ENPP1, ENPP2, ENSA, ENTPD1, ENTPD3, EP300, EPAS1, EPHA1, EPHB1, EPHX1, EPHX2, EPX, ERAP1, ERAS, ERBB2, ERBB3, ERBB4, ERCC1,
ERCC2, ERCC4, ERCC5, ERCC6, EREG, ESR1, ESR2, ESRRG, ETS1, EWSR1, EXO1, EXOC3L2, EYA4, EZH2, EZR, F11R, F12, F13B, F2, F2R, F3, F5, F7, FAAH, FABP1,
FABP2, FABP3, FADS1, FAM13A, FAM167A, FAN1, FANCA, FANCC, FANCI, FANCL, FANCM, FAS, FASLG, FAT1, FAT4, FBN1, FBN3, FBXO10, FBXO11, FBXO42, FBXO7, FCAR, FCER1A, FCER2, FCGR2A,
FCGR2B, FCGR3A, FCGR3B, FCN2, FCRL3, FCRL4, FEN1, FEZ1, FGA, FGB, FGD4, FGF1, FGF2, FGF20, FGF21, FGF23, FGF5, FGFR2, FGFR4, FGGY, FHIT, FKBP1B, FKBP5, FKBP6, FKBPL,
FLG, FLI1, FLT1, FLT4, FMO1, FMR1, FOLH1, FOLR1, FOXC1, FOXC2, FOXD3, FOXE1, FOXF1, FOXO1, FOXO3, FOXP2, FOXP3, FPR2, FRMD3, FRMD4B, FRZB, FSHR, FST, FTO, FURIN,
FUS, FUT2, FUT7, FXN, FXYD6, FYB1, FYN, FZD3, G6PD, GAB2, GABBR1, GABRA2, GABRA4, GABRA5, GABRA6, GABRB1, GABRB2, GABRD, GABRE, GABRG2, GABRG3, GABRQ, GABRR1, GABRR2, GAD1,
GAD2, GADD45A, GALE, GALNT12, GALNT3, GATA2, GATA3, GATA4, GATA5, GATA6, GBA1, GBA2, GC, GCA, GCFC2, GCH1, GCK, GCKR, GCLC, GCLM, GCM1, GCNT1, GCNT3, GDF15, GDF5,
GDF9, GDNF, GEMIN4, GEN1, GFPT1, GFRA2, GGCX, GGPS1, GGT2P, GHRL, GIMAP4, GIMAP5, GIT1, GJA4, GJA5, GJA8, GJB2, GLI2, GLO1, GLT6D1, GLT8D1, GLUL, GMIP, GNAL, GNAS,
GNB3, GNMT, GP6, GPC5, GPR143, GPR15, GPR174, GPR50, GPR78, GPX1, GPX4, GREM1, GREM2, GRHL2, GRIA1, GRIA4, GRIK1, GRIK3, GRIN1, GRIN2A, GRIN2B, GRIN3A, GRIP1, GRM1, GRM3,
GRM7, GRN, GSDMA, GSDMB, GSK3B, GSPT1, GSS, GSTA1, GSTA2, GSTA4, GSTM1, GSTM2, GSTM3, GSTM5, GSTO1, GSTO2, GSTP1, GSTT1, GSTZ1, GTF2H1, GTF2H4, GYPA, GYPB, GYPC, GYS2,
GZMB, H2AX, H2BW1, H6PD, HACE1, HAMP, HAVCR1, HAVCR2, HAX1, HBB, HCK, HCN4, HCP5, HCRT, HCRTR1, HDAC1, HDAC9, HDC, HECTD2, HFE, HGF, HHAT, HHEX, HHIP, HIF1A,
HK1, HK2, HLA-A, HLA-B, HLA-C, HLA-DMA, HLA-DPA1, HLA-DPB1, HLA-DQA1, HLA-DQA2, HLA-DQB1, HLA-DRA, HLA-DRB1, HLA-DRB2, HLA-DRB3, HLA-DRB4, HLA-E, HLA-G, HMCN1, HMGA1, HMGB1, HMGCR, HMOX1, HNF1A, HNF1B,
HNF4A, HNMT, HOMER1, HOMER2, HOXB13, HP, HPN, HPS4, HRAS, HRC, HSD11B1, HSD17B1, HSD3B1, HSD3B2, HSPA13, HSPA1A, HSPA1B, HSPA1L, HSPA2, HSPA4, HSPA5, HSPA8, HSPG2, HTR1A, HTR1B,
HTR2A, HTR2B, HTR2C, HTR3A, HTR3B, HTR4, HTR5A, HTR7, HTRA1, HTRA2, HTT, IBD5, ICAM1, ICAM5, ICOS, ID2, IDDM17, IDDM7, IDE, IDH1, IDO1, IFI16, IFIH1, IFITM1, IFITM3,
IFNA1, IFNA17, IFNA2, IFNA8, IFNAR1, IFNAR2, IFNB1, IFNG, IFNGR1, IFNGR2, IFNL3, IFNL4, IFNLR1, IGF1, IGF1R, IGF2, IGF2BP2, IGF2R, IGFBP1, IGFBP3, IGFBP4, IGFBP5, IGFBP7, IGHA1, IGHMBP2,
IGHV1-69, IKBKE, IKBKG, IKZF1, IKZF2, IKZF3, IL10, IL10RA, IL10RB, IL12A, IL12B, IL12RB1, IL12RB2, IL13, IL13RA1, IL13RA2, IL15, IL15RA, IL16, IL17A, IL17F, IL17RA, IL17RC, IL18, IL19,
IL1A, IL1B, IL1R1, IL1R2, IL1RN, IL2, IL20, IL20RA, IL20RB, IL21, IL21R, IL22, IL23A, IL23R, IL24, IL26, IL27, IL2RA, IL2RB, IL3, IL31, IL32, IL33, IL33R, IL36R,
IL37, IL3RA, IL4, IL4R, IL5RA, IL6, IL6R, IL6ST, IL7, IL7R, IL9, IL9R, IMMP2L, IMPA2, INHA, INPPL1, INS, INSIG2, INSL3, INSR, IRAK1, IRAK3, IRAK4, IREB2, IRF1,
IRF2, IRF3, IRF4, IRF5, IRF6, IRF7, IRF8, IRGM, IRS1, IRS2, IRX4, IS1, ISL1, ITGA2, ITGA2B, ITGA3, ITGA4, ITGA9, ITGAM, ITGAV, ITGAX, ITGB1, ITGB2, ITGB3, ITIH3,
ITLN1, ITPKC, ITPR1, ITPR2, ITPR3, JAK1, JAK2, JAZF1, JUN, JUND, KCNAB1, KCND3, KCNE1, KCNE3, KCNH2, KCNH7, KCNJ10, KCNJ11, KCNJ15, KCNJ2, KCNJ5, KCNJ8, KCNK2, KCNN3, KCNQ1,
KCNQ2, KCNQ4, KCNT1, KCNV2, KDM5A, KDR, KIAA0319, KIAA0319L, KIF11, KIF21B, KIF2A, KIF3A, KIF5A, KIR2DL1, KIR2DL2, KIR2DL3, KIR2DL4, KIR2DL5B, KIR2DS1, KIR2DS2, KIR2DS4, KIR2DS5, KIR3DL1, KIR3DL2, KIR3DS1,
KIRREL1, KITLG, KL, KLC1, KLF10, KLF12, KLF2, KLF6, KLF7, KLK1, KLK2, KLK8, KLRB1, KLRC2, KLRK1, KMT2A, KNG1, KRAS, KRT10, KRT14, LAG3, LAMA3, LAMB1, LAMC1, LAPTM4B,
LARS2, LASP1, LBP, LBX1, LCE3B, LCE3C, LCN2, LDLR, LEP, LEPR, LGALS1, LGALS2, LGALS3, LGI1, LGI4, LHB, LHCGR, LHX5, LIF, LIFR, LIG4, LILRA3, LILRB1, LIN28B, LINGO1,
LINGO2, LINGO4, LIPA, LIPC, LIPG, LMNA, LMNB1, LMO1, LMX1B, LNPEP, LOC344967, LOX, LOXL1, LPA, LPAL2, LPIN1, LPL, LRBA, LRCH1, LRP2, LRP5, LRP6, LRP8, LRPAP1, LRRC7,
LRRK2, LTA, LTA4H, LTB, LTB4R, LTB4R2, LTBP1, LTBP2, LTBP4, LTF, LTK, LUM, LY86, LY9, LY96, LZTS2, MAD1L1, MAD2L1, MADD, MAFF, MAFG, MAG, MAMLD1, MAOA, MAOB,
MAP2K1, MAP3K1, MAP3K5, MAPK1, MAPK14, MAPK8, MAPK9, MAPT, MARCO, MASP2, MATN1, MAVS, MBD2, MBD4, MBL1P, MBL2, MBP, MC1R, MC3R, MC4R, MC5R, MCF2L2, MCHR1, MCTP2, MDGA1,
MDGA2, MDM2, MDM4, MECP2, MED1, MED12, MEF2A, MEF2C, MEFV, MEP1A, MERTK, MET, MEX3C, MGAT1, MGLL, MGMT, MGP, MGST2, MICA, MICB, MIER3, MIF, MIR100HG, MIR137, MIR140,
MIR146A, MIR149, MIR151A, MIR155, MIR181A1, MIR182, MIR1827, MIR184, MIR196A1, MIR196A2, MIR200C, MIR27A, MIR30E, MIR325, MIR34A, MIR34B, MIR34C, MIR378A, MIR492, MIR499A, MIR570, MIR759, MIR885, MIR938, MIRLET7A1,
MITF, MKI67, MLC1, MLF1, MLH1, MLLT10, MLXIPL, MME, MMEL1, MMP1, MMP12, MMP13, MMP14, MMP2, MMP21, MMP3, MMP7, MMP8, MMP9, MOG, MPO, MRC1, MRE11, MRPL19, MRPS30,
MRTFA, MS4A1, MS4A2, MS4A4E, MS4A6A, MSH2, MSH5, MSH6, MSMB, MSMO1, MSR1, MSX1, MSX2, MT-CO1, MT-ND2, MT-ND5, MTDH, MTHFD1, MTHFD1L, MTHFR, MTNR1A, MTNR1B, MTOR, MTR, MTRR,
MTTP, MUC1, MUC22, MUC5AC, MUTYH, MVK, MX1, MYBPC3, MYC, MYCL, MYCN, MYD88, MYH9, MYLK, MYOC, MYT1L, NAGLU, NAMPT, NAPG, NAT1, NAT2, NAT9, NBAS, NBN, NCF1,
NCF2, NCF4, NCK2, NCOA3, NCOA5, NCOR2, NCS1, NDUFA1, NDUFB6, NDUFV2, NECTIN1, NEDD9, NEK2, NELL1, NEUROD1, NEUROG1, NEWENTRY, NEXN, NF1, NFE2L2, NFKB1, NFKBIA, NFKBIB, NFKBIE, NFKBIL1,
NFKBIZ, NHERF1, NINJ2, NKAPL, NKX2-3, NKX2-5, NKX3-1, NLRP1, NLRP3, NLRP6, NME1, NNMT, NOC3L, NOD1, NOD2, NOS1, NOS1AP, NOS2, NOS3, NOTCH2, NOTCH4, NOX4, NPAS2, NPAS3, NPHS1,
NPHS2, NPPA, NPPB, NPR1, NPR2, NPR3, NPSR1, NPTN, NPY, NQO1, NQO2, NR0B1, NR0B2, NR1H3, NR1I2, NR2E1, NR3C1, NR4A2, NR5A1, NRG1, NRG3, NRXN1, NRXN3, NSD1, NTF3,
NTM, NTNG1, NTNG2, NTRK2, NTRK3, NTSR1, NUMA1, OAS1, OAS2, OAS3, OCA2, OCLN, ODC1, OGG1, OLIG1, OLIG2, OLR1, OPN5, OPRD1, OPRM1, OPTN, OR7D4, ORAI1, ORMDL3, OTX1,
OTX2, OXTR, P2RX7, P2RY1, P2RY2, P4HB, PABPC1, PACRG, PADI2, PADI4, PAFAH1B1, PAH, PALB2, PALLD, PARK12, PARK16, PARK7, PARL, PARP1, PAX4, PAX5, PAX6, PAX8, PAX9, PBX1,
PBX3, PCDH1, PCDH11X, PCDH11Y, PCDH15, PCDH8, PCK2, PCM1, PCMTD1, PDCD1, PDCD1LG2, PDCD5, PDCD6, PDCD6IP, PDE11A, PDE4A, PDE4D, PDE5A, PDLIM5, PDX1, PDYN, PEA15, PEE1, PEMT, PER2,
PER3, PERP, PGAM4, PGC, PGR, PGRMC1, PHACTR1, PHF11, PHF2, PHLDB1, PHLDB2, PHOX2B, PHTF1, PICALM, PICK1, PIGA, PIGK, PIGR, PIK3CD, PIN1, PINK1, PIP4K2A, PITX1, PITX3, PLA2G2A,
PLA2G2D, PLA2G4A, PLA2G6, PLA2G7, PLA2R1, PLAT, PLAU, PLAUR, PLCB1, PLCE1, PLD2, PLD4, PLEKHA7, PLEKHH2, PLG, PLIN1, PLN, PLOD1, PLP1, PLPP3, PLTP, PLXDC2, PML, PNP, PNPLA3,
PNPO, POLB, POLG, POMC, PON1, PON2, POSTN, POU2AF1, POU2AF3, POU5F1, POU5F1B, PPARA, PPARD, PPARG, PPARGC1A, PPARGC1B, PPBP, PPIL2, PPP1R1B, PPP2CA, PPP2R2A, PPP2R2B, PPP3CC, PPP6C, PRDM1,
PRDM16, PRDM2, PRDM9, PREX1, PRF1, PRKAA1, PRKAA2, PRKAB2, PRKACA, PRKACB, PRKCB, PRKCD, PRKCH, PRKCZ, PRKDC, PRKG2, PRKN, PRL, PRNCR1, PRNP, PROC, PROK1, PROKR1, PROKR2, PROP1,
PRRC2A, PRSS1, PRSS16, PRSS3P2, PRTN3, PSCA, PSEN1, PSEN2, PSIP1, PSMA4, PSMA6, PSMB9, PSORS4, PTAFR, PTCH1, PTCH2, PTCSC3, PTEN, PTGDR, PTGER4, PTGS1, PTGS2, PTPN1, PTPN11, PTPN13,
PTPN2, PTPN22, PTPN6, PTPRC, PTPRCAP, PTPRJ, PTX3, PVT1, PWAR4, PXK, PYGL, PYY, QKI, QPCT, RAB23, RAB29, RAB32, RAB3A, RAB3GAP1, RAB4A, RAC1, RAC2, RAD17, RAD23B, RAD50,
RAD51, RAD51B, RAD51C, RAD51D, RAF1, RAMP1, RANBP2, RARB, RASGRF1, RASSF1, RASSF3, RAVER2, RB1, RBBP6, RBFOX1, RBMS3, RBP1, RBP4, RBX1, RCAN1, RECK, REG4, REL, RELA, RELN,
RET, RETN, RETREG1, REV3L, RFC1, RFX6, RGS1, RGS17, RGS2, RGS22, RGS4, RGS5, RGS7, RHBDF2, RHD, RHNO1, RHOBTB2, RIPK2, RLN2, RNASE3, RNASEL, RNF114, RNF213, RNLS, ROBO3,
ROBO4, ROCK1, ROCK2, RORA, RPGRIP1, RPGRIP1L, RPL10, RPL22, RPL5, RPSA, RPTOR, RRM1, RRM2, RRP1B, RTEL1, RTKN2, RTL1, RTN3, RTN4, RTN4R, RUNX1, RUNX1T1, RUNX2, RUNX3, RXFP2,
RYR1, RYR2, S100A10, S100A6, S100A8, S100B, S1PR1, SAA1, SC5D, SCARB1, SCARB2, SCD, SCGB1A1, SCGB3A2, SCN10A, SCN1A, SCN1B, SCN3A, SCN3B, SCN4B, SCN5A, SCN8A, SCN9A, SCNN1B, SCNN1G,
SDC1, SDC2, SDHB, SDK1, SEL1L, SELE, SELENOP, SELENOS, SELL, SELP, SEMA3A, SEMA3D, SEMA4A, SEMA4D, SEMA4F, SEMA5A, SEMG1, SEPTIN12, SEPTIN4, SERPINA1, SERPINA3, SERPINA5, SERPINB5, SERPINB7, SERPINE1,
SERPINE2, SERPINF1, SERPING1, SERPINI2, SETD1A, SEZ6L2, SFMBT1, SFRP1, SFTPA1, SFTPB, SFTPC, SFTPD, SH2B3, SH2D2A, SHANK3, SHBG, SHC1, SHMT1, SIGIRR, SIGLEC7, SIGLEC8, SIGLEC9, SIM1, SIM2, SIRT1,
SKI, SLAMF1, SLC10A1, SLC10A2, SLC11A1, SLC12A2, SLC12A3, SLC12A8, SLC14A1, SLC15A1, SLC17A7, SLC18A1, SLC18A2, SLC19A1, SLC19A3, SLC1A1, SLC1A2, SLC1A3, SLC1A6, SLC22A12, SLC22A2, SLC22A3, SLC22A4, SLC22A5, SLC23A1,
SLC23A2, SLC25A12, SLC26A3, SLC26A4, SLC26A6, SLC2A1, SLC2A10, SLC2A14, SLC2A3, SLC2A9, SLC30A8, SLC38A2, SLC39A2, SLC45A2, SLC46A2, SLC4A1, SLC4A4, SLC52A3, SLC6A11, SLC6A18, SLC6A2, SLC6A3, SLC6A4, SLC6A9, SLC7A10,
SLC8A1, SLCO1B1, SLCO1B3, SLCO2B1, SLEH1, SLIT3, SLITRK1, SLX4, SMAD3, SMAD4, SMAD7, SMAP2, SMARCA2, SMG1, SMN1, SMN2, SMOC2, SMS, SMYD3, SNAP25, SNCA, SNCAIP, SNTA1, SOCS1, SOD1,
SOD2, SOD3, SORBS1, SORL1, SOX10, SOX5, SP1, SP110, SP8, SPARC, SPARCL1, SPAST, SPHK1, SPI1, SPINK1, SPINK5, SPINK7, SPN, SPO11, SPOCK2, SPP1, SPR, SPRY2, SPRY4, SQSTM1,
SRBD1, SRC, SRD5A1, SRD5A2, SREBF1, SREBF2, SSTR5, ST2, ST6GALNAC2, ST8SIA1, STARD4, STAT1, STAT3, STAT4, STAT5A, STAT6, STH, STK11, STK17B, STK39, STMN1, STON2, STOX1, STS, STX11,
STX1A, SULT1A1, SULT4A1, SUMO4, SUSD2, SUV39H2, SYCP3, SYK, SYN2, SYN3, SYNCRIP, SYNE1, SYNGR1, SYP, TAAR6, TAC3, TAC4, TACR1, TAGAP, TAP1, TAP2, TARDBP, TAS2R38, TAS2R43, TBATA,
TBC1D1, TBCE, TBCEL, TBX1, TBX21, TCF19, TCF4, TCF7L2, TCN1, TCN2, TEK, TENT5A, TERT, TET2, TF, TFAP2A, TFR2, TFRC, TG, TGFA, TGFB1, TGFB2, TGFB3, TGFBR1, TGFBR2,
TGFBR3, TGM2, TGM3, TGM5, TH, THADA, THBS1, THEMIS2, TICAM1, TIMELESS, TIMP1, TIMP2, TIMP3, TIMP4, TIRAP, TJP2, TLL1, TLR1, TLR10, TLR2, TLR3, TLR4, TLR5, TLR6, TLR7,
TLR8, TLR9, TMC6, TMC8, TMEM127, TMEM39A, TMPRSS11A, TMPRSS6, TNF, TNFAIP2, TNFAIP3, TNFAIP8, TNFRSF10A, TNFRSF10B, TNFRSF11A, TNFRSF11B, TNFRSF13B, TNFRSF18, TNFRSF19, TNFRSF1A, TNFRSF1B, TNFRSF25, TNFRSF6B, TNFRSF8, TNFSF10,
TNFSF11, TNFSF13, TNFSF13B, TNFSF14, TNFSF15, TNFSF4, TNFSF8, TNIP1, TNNC1, TNNT1, TNNT2, TNXB, TOLLIP, TOM1L2, TOMM40, TONSL, TOPBP1, TOR1A, TOX, TOX3, TOX4, TP53, TP53BP1, TP53BP2, TP63,
TP73, TPH1, TPH2, TPMT, TRA, TRAC, TRADD, TRAF1, TRAF3IP2, TRAF4, TRAF5, TRAF6, TRB, TRDN, TREM1, TREM2, TREX1, TRIB1, TRIB3, TRIM28, TRIM5, TRPM2, TRPM6, TRPV1, TRPV4,
TSHR, TSLP, TSNAX, TSPO, TSSK6, TTC7B, TTR, TXN, TXNRD2, TYK2, TYMS, TYR, TYROBP, TYRP1, UBASH3A, UBB, UBE2L3, UBL5, UBR2, UCHL1, UCK2, UCP1, UCP2, UCP3, UGDH,
UGT1A1, UGT1A10, UGT1A7, UGT2B10, UGT2B15, UGT2B17, UHMK1, UIMC1, ULBP1, ULBP2, ULK4, UMOD, UMODL1, UNC13A, USF1, USP24, USP40, USP46, UTS2, UTS2B, UVRAG, VAMP2, VAV2, VAV3, VAX2,
VCAM1, VCAN, VCL, VDR, VEGFA, VEGFC, VEGFD, VHL, VIP, VIPR1, VIPR2, VKORC1, VKORC1L1, VNN1, VRK2, VTCN1, VWF, WDR36, WFS1, WNK4, WNT10A, WNT16, WNT2, WNT3A, WNT5B,
WNT8A, WRN, WWOX, XBP1, XCR1, XIAP, XPA, XPC, XRCC1, XRCC2, XRCC3, XRCC4, XRCC5, XRCC6, XRCC6P5, XRN2, XYLT1, YAP1, YBX2, YES1, YTHDC2, YWHAB, YWHAE, YWHAZ, ZAP70,
ZBTB17, ZBTB20, ZBTB38, ZC3HAV1, ZEB2, ZFPM2, ZIC2, ZNF148, ZNF350, ZNF365, ZNF652, ZNF750, ZNF804A, ZPBP2

Set: susceptibility
